Organism: Caenorhabditis elegans
Source: WormEnrichr library GO Molecular Function GeneRIF
Set type: genes linked to the term through PubMed papers that mention both

Genes (16):
arx-7, cdc-37, cdc-42, dkf-1, goa-1, gpa-12, gpr-1, gpr-2, lgl-1, lin-5, par-2, par-3, par-6, pkc-3, ral-1, tpa-1

Set: protein kinase C binding (GO:0005080)
